Organism: Homo sapiens
Source: miEAA, miRTarBase mature

microRNAs (2):
- hsa-miR-26b-5p
- hsa-miR-935

microRNA set: NFKBIE
